Organism: Mus musculus (genes given as human orthologs)
Source: Harmonizome dataset MPO Gene-Phenotype Associations
Set type: phenotype
Association: gene-phenotype associations from phenotyping studies of knockout mice
Measurement: association by various assays depending on phenotype

Genes (13):
- CASR (calcium sensing receptor)
- CLCN5 (Cl-/H+ antiporter 5)
- CYP27B1 (cytochrome P450 family 27 subfamily B member 1)
- GPRC6A (G protein-coupled receptor class C group 6 member A)
- HNF1A (HNF1 homeobox A)
- KCNK1 (potassium two pore domain channel subfamily K member 1)
- NHERF1 (NHERF family PDZ scaffold protein 1)
- PHEX (phosphate regulating endopeptidase X-linked)
- SLC34A1 (solute carrier family 34 member 1)
- SLC34A2 (solute carrier family 34 member 2)
- SLC5A2 (solute carrier family 5 member 2)
- TRPV5 (transient receptor potential cation channel subfamily V member 5)
- UMOD (uromodulin)

Set: abnormal urine phosphate level
any change in the amount of phosphate in the urine (Mammalian Phenotype Ontology, MP_0002900)
Link: http://www.informatics.jax.org/searches/Phat.cgi?id=MP:0002900
